# glutathione-dependent sulfide quinone oxidoreductase activity

Organism: Bos taurus
Source: Gene Ontology annotations
Aspect: molecular function
Evidence codes: IEA electronic annotation

Catalysis of the reaction: a quinone + glutathione + H+ + hydrogen sulfide = a quinol + S-sulfanylglutathione.

Genes annotated directly (1):
- SQOR (sulfide quinone oxidoreductase): enables, IEA

Identifier: GO:0106436
Parent terms: is a oxidoreductase activity, acting on a sulfur group of donors, quinone or similar compound as acceptor
